Mucinous Carcinoma Of Breast
Homo sapiens, Harmonizome dataset DisGeNET Gene-Disease Associations

Link: https://www.disgenet.org/browser/0/1/0/C1334807
Set type: disease
Association: gene-disease associations curated from genetic association studies
Measurement: genetic association by data aggregation from genome-wide association and other genetic association studies

Genes (10):
- MUC2 (mucin 2, oligomeric mucus/gel-forming)
- CASP3 (caspase 3)
- PIK3CA (phosphatidylinositol-4,5-bisphosphate 3-kinase catalytic subunit alpha)
- KMT2C (lysine methyltransferase 2C)
- GATA3 (GATA binding protein 3)
- MAP3K1 (mitogen-activated protein kinase kinase kinase 1)
- VEGFA (vascular endothelial growth factor A)
- SMUG1 (single-strand-selective monofunctional uracil-DNA glycosylase 1)
- ESR1 (estrogen receptor 1)
- MAST2 (microtubule associated serine/threonine kinase 2)
